Organism: Homo sapiens
Source: Harmonizome dataset KEGG Pathways
Set type: pathway
Association: protein-pathway associations from curated pathways
Measurement: association by literature curation

Genes (21):
- ABO (ABO, alpha 1-3-N-acetylgalactosaminyltransferase and alpha 1-3-galactosyltransferase)
- B3GNT1
- B3GNT2 (UDP-GlcNAc:betaGal beta-1,3-N-acetylglucosaminyltransferase 2)
- B3GNT3 (UDP-GlcNAc:betaGal beta-1,3-N-acetylglucosaminyltransferase 3)
- B3GNT4 (UDP-GlcNAc:betaGal beta-1,3-N-acetylglucosaminyltransferase 4)
- B3GNT5 (UDP-GlcNAc:betaGal beta-1,3-N-acetylglucosaminyltransferase 5)
- B4GALT1 (beta-1,4-galactosyltransferase 1)
- B4GALT2 (beta-1,4-galactosyltransferase 2)
- B4GALT3 (beta-1,4-galactosyltransferase 3)
- B4GALT4 (beta-1,4-galactosyltransferase 4)
- FUT1 (fucosyltransferase 1 (H blood group))
- FUT2 (fucosyltransferase 2 (H blood group))
- FUT3 (fucosyltransferase 3 (Lewis blood group))
- FUT4 (fucosyltransferase 4)
- FUT5 (fucosyltransferase 5)
- FUT6 (fucosyltransferase 6)
- FUT7 (fucosyltransferase 7)
- FUT9 (fucosyltransferase 9)
- GCNT2 (glucosaminyl (N-acetyl) transferase 2 (I blood group))
- ST3GAL6 (ST3 beta-galactoside alpha-2,3-sialyltransferase 6)
- ST8SIA1 (ST8 alpha-N-acetyl-neuraminide alpha-2,8-sialyltransferase 1)

Gene list: glycosphingolipid biosynthesis neo lactoseries
